# immunodeficiency 90

Organism: Homo sapiens
Source: Rat Genome Database disease ontology annotations
Evidence codes: IAGP association of genotype and phenotype

A primary immunodeficiency disease that is characterized by infancy or early childhood with recurrent fevers and bacterial or viral infections associated with central nervous system symptoms, including irritability, drowsiness, variable seizures, and white matter abnormalities on brain imaging and that has material basis in homozygous or compound heterozygous mutation in the FADD gene on chromosome 11q13.

Genes annotated directly (1):
- FADD (Fas associated via death domain): IAGP from ClinVar; IAGP from OMIM; IAGP from ClinVar PMID:25741868; 1 more

Identifier: DOID:0061060
Synonyms: FADD deficiency; FADD-RELATED CONDITION; FADD-RELATED IMMUNODEFICIENCY; IMD90; immunodeficiency 90 with encephalopathy, functional hyposplenia, and hepatic dysfunction; INFECTIONS, RECURRENT, ASSOCIATED WITH ENCEPHALOPATHY, HEPATIC DYSFUNCTION, AND CARDIOVASCULAR MALFORMATIONS
Parent terms: is a autosomal recessive disease; is a liver disease; is a primary immunodeficiency disease; is a Cardiovascular Abnormalities; is a brain disease
